Epithelial cell, Undefined
Mus musculus, CellMarker 2.0

Cell Ontology: CL:0000066
Papers: Inference and multiscale model of epithelial-to-mesenchymal transition via single-cell transcriptomic data. Nucleic acids research 2020 (PMID 32870263)
Tissue: Undefined
Condition: normal

Marker genes (20):
- Anpep (alanyl aminopeptidase, membrane): company (PMID )
- Cd1d1 (CD1d1 antigen): company (PMID )
- Cd24a (CD24a antigen): company (PMID )
- CD282: company (PMID )
- Cd44 (CD44 antigen): company (PMID )
- CD75: company (PMID )
- Ceacam1 (CEA cell adhesion molecule 1): reported as CD66a; company (PMID )
- Cytokeratin: company (PMID )
- Ddr1 (discoidin domain receptor family, member 1): reported as CD167a; company (PMID )
- Dsp (desmoplakin): experiment (PMID 32870263)
- Epcam (epithelial cell adhesion molecule): reported as CD326; company (PMID )
- Ifngr1 (interferon gamma receptor 1): reported as CD119; company (PMID )
- Il1r1 (interleukin 1 receptor, type I): reported as CD121a; company (PMID )
- Itga2 (integrin alpha 2): company (PMID )
- Itga6 (integrin alpha 6): company (PMID )
- Itgb4 (integrin beta 4): reported as CD104; company (PMID )
- Lad1 (ladinin): experiment (PMID 32870263)
- MHC class II: company (PMID )
- Pdgfrb (platelet derived growth factor receptor, beta polypeptide): experiment (PMID 32870263)
- Prom1 (prominin 1): reported as CD133; company (PMID )
